Organism: Homo sapiens
Source: Enrichr library GeDiPNet 2023
Set type: genes associated with a disease
Resource: http://gedipnet.bicnirrh.res.in/

Genes (17):
ABCG5 APOA2 APOB APOC2 APOE CYP27A1 EPHX2 G6PC1 GHR GPC1 LDLR LIPC LPL NF1 PPP1R17 SLC37A4 TTPA

Gene list: Xanthoma
